'de novo' GDP-L-fucose biosynthetic process
Dictyostelium discoideum, Gene Ontology annotations

The chemical reactions and pathways resulting in the formation of GDP-L-fucose from GDP-D-mannose via GDP-4-dehydro-6-deoxy-D-mannose, requiring the functions of GDP-mannose 4,6-dehydratase (EC:4.2.1.47) and GDP-L-fucose synthase (EC:1.1.1.271).

Identifier: GO:0042351
Synonyms: 'de novo' GDP-L-fucose anabolism; 'de novo' GDP-L-fucose biosynthesis; 'de novo' GDP-L-fucose formation; 'de novo' GDP-L-fucose synthesis; GDP-L-fucose biosynthesis, de novo pathway; GDP-L-fucose biosynthetic process, de novo pathway
Parent terms: is a GDP-mannose metabolic process; is a GDP-L-fucose biosynthetic process
Aspect: biological process
Evidence codes: IBA biological aspect of ancestor; IDA direct assay; IEA electronic annotation; IMP mutant phenotype

Genes annotated directly (2):
- DDB_G0270184 (hypothetical protein): involved in, IDA PMID:19614564; IEA
- gmd (GDP-mannose 4,6-dehydratase): involved in, IMP PMID:2471657; IBA; IEA
